cellular response to oxygen levels
Bos taurus, Gene Ontology annotations

Any process that results in a change in state or activity of a cell (in terms of movement, secretion, enzyme production, gene expression, etc.) as a result of a stimulus reflecting the presence, absence, or concentration of oxygen.

Identifier: GO:0071453
Parent terms: is a response to oxygen levels; is a cellular response to chemical stimulus
Child terms with annotated genes: cellular response to decreased oxygen levels (47); cellular response to increased oxygen levels (7)
Aspect: biological process
Evidence codes: ISS sequence or structural similarity

Genes annotated directly (1):
- NDUFS2 (NADH:ubiquinone oxidoreductase core subunit S2): involved in, ISS

Further genes annotated to more specific terms (54):
- P4HB (prolyl 4-hydroxylase subunit beta)
- VEGFA (vascular endothelial growth factor A)
- NDRG1 (N-myc downstream regulated 1)
- OPRD1 (opioid receptor delta 1)
- ATP6AP1 (ATPase H+ transporting accessory protein 1)
- SLC8A3 (solute carrier family 8 member A3)
- MTOR (mechanistic target of rapamycin kinase)
- TIGAR (TP53 induced glycolysis regulatory phosphatase)
- A0AAF6YHR7
- NOP53 (NOP53 ribosome biogenesis factor)
- ATP6V0D1 (ATPase H+ transporting V0 subunit d1)
- FOXO1 (forkhead box O1)
- PMAIP1 (phorbol-12-myristate-13-acetate-induced protein 1)
- COXFA4L2 (cytochrome c oxidase hypoxia associated subunit FA4L2)
- TERT (telomerase reverse transcriptase)
- ATP6V1A (ATPase H+ transporting V1 subunit A)
- PTGS2 (prostaglandin-endoperoxide synthase 2)
- NOTCH1 (notch receptor 1)
- NKX3-1 (NK3 homeobox 1)
- HIF1A (hypoxia inducible factor 1 subunit alpha)
- PICK1 (protein interacting with PRKCA 1)
- HIF3A (hypoxia inducible factor 3 subunit alpha)
- A0AAF6ZDH4
- CPEB2 (cytoplasmic polyadenylation element binding protein 2)
- MYC (MYC proto-oncogene, bHLH transcription factor)
- AQP1 (aquaporin 1)
- MGARP (mitochondria localized glutamic acid rich protein)
- MDM2 (MDM2 proto-oncogene)
- ATP6V0A2 (ATPase H+ transporting V0 subunit a2)
- FAM162A (family with sequence similarity 162 member A)
- FABP1 (fatty acid binding protein 1)
- NFE2L2 (NFE2 like bZIP transcription factor 2)
- ATF2 (activating transcription factor 2)
- MT3 (metallothionein 3)
- PTGIS (prostaglandin I2 synthase)
- ATP6V1G1 (ATPase H+ transporting V1 subunit G1)
- TGFB1 (transforming growth factor beta 1)
- SIRT2 (sirtuin 2)
- NGB (neuroglobin)
- CITED2 (Cbp/p300 interacting transactivator with Glu/Asp rich carboxy-terminal domain 2)
- ANGPT4 (angiopoietin 4)
- EGLN1 (egl-9 family hypoxia inducible factor 1)
- BBC3 (BCL2 binding component 3)
- PDK1 (pyruvate dehydrogenase kinase 1)
- AK4 (adenylate kinase 4)
- ADO (2-aminoethanethiol dioxygenase)
- GATA6 (GATA binding protein 6)
- SIRT1 (sirtuin 1)
- MAPK1 (mitogen-activated protein kinase 1)
- PGK1 (phosphoglycerate kinase 1)
- UBQLN1 (ubiquilin 1)
- HP1BP3 (heterochromatin protein 1 binding protein 3)
- TWIST1 (twist family bHLH transcription factor 1)
- VMA22 (vacuolar ATPase assembly factor VMA22)
